smoothened binding (GO:0005119)
Mus musculus, miEAA, GO Annotations indirect mature

microRNAs (16):
- mmu-miR-1195
- mmu-miR-139-5p
- mmu-miR-5135
- mmu-miR-582-5p
- mmu-miR-758-3p
- mmu-miR-190a-5p
- mmu-miR-665-3p
- mmu-miR-509-5p
- mmu-miR-706
- mmu-miR-5107-5p
- mmu-miR-425-5p
- mmu-miR-1306-5p
- mmu-miR-3089-5p
- mmu-miR-9-5p
- mmu-miR-3474
- mmu-miR-181a-5p
